Organism: Homo sapiens
Source: Enrichr library PFOCR Pathways 2023
Set type: genes read from a pathway figure of a published paper
Resource: https://pfocr.wikipathways.org/

Genes (10):
- BAGE (B melanoma antigen)
- CPE (carboxypeptidase E)
- ITCH (itchy E3 ubiquitin protein ligase)
- AGA (aspartylglucosaminidase)
- CFLAR (CASP8 and FADD like apoptosis regulator)
- MAPT (microtubule associated protein tau)
- CLPS (colipase)
- JUN (Jun proto-oncogene, AP-1 transcription factor subunit)
- TRA (T cell receptor alpha locus)
- MAPK3 (mitogen-activated protein kinase 3)

Gene list: PMC5541427 F5
Study: PMC5541427
